GO term: prolyl-tRNA aminoacylation
Species: Candidozyma auris
Database: Gene Ontology annotations
Description: The process of coupling proline to prolyl-tRNA, catalyzed by prolyl-tRNA synthetase. The prolyl-tRNA synthetase is a class-II synthetase. The activated amino acid is transferred to the 3'-OH group of a methionine-accetping tRNA.
Identifier: GO:0006433
Parent terms: is a tRNA aminoacylation for protein translation
Aspect: biological process
Evidence codes: IEA electronic annotation

Genes annotated directly (3):
- CJI97_003575: acts upstream of or within, IEA
- CJI97_002306: acts upstream of or within, IEA
- B9J08_003501: acts upstream of or within, IEA
